microRNA set: aspartate biosynthetic process (GO:0006532)
Species: Mus musculus
Database: miEAA, GO Annotations indirect mature

microRNAs (1):
mmu-miR-340-5p
